regulation of cyclin-dependent protein serine/threonine kinase activity
Saccharomyces cerevisiae S288C, Gene Ontology annotations

Any process that modulates the frequency, rate or extent of cyclin-dependent protein serine/threonine kinase activity.

Identifier: GO:0000079
Synonyms: regulation of CDK activity
Parent terms: is a regulation of protein serine/threonine kinase activity
Child terms with annotated genes: negative regulation of cyclin-dependent protein serine/threonine kinase activity (1)
Aspect: biological process
Evidence codes: IMP mutant phenotype

Genes annotated directly (1):
- PTC3 (type 2C protein phosphatase PTC3): involved in, IMP PMID:10580002

Further genes annotated to more specific terms (1):
CDC6
